# homocystinuria

Organism: Xenopus laevis
Source: Alliance of Genome Resources disease annotations
Evidence codes: IEA electronic annotation

An amino acid metabolic disorder that involves an accumulation of homocysteine in the serum and an increased excretion of homocysteine in the urine.

Associated genes (9):
- cbs.L (cystathionine-beta-synthase L homeolog): implicated via orthology, IEA based on CBS (Hsa)
- cbs.S (cystathionine-beta-synthase S homeolog): implicated via orthology, IEA based on CBS (Hsa)
- mmadhc.L (metabolism of cobalamin associated D L homeolog): implicated via orthology, IEA based on MMADHC (Hsa)
- mmadhc.S (metabolism of cobalamin associated D S homeolog): implicated via orthology, IEA based on MMADHC (Hsa)
- mthfr.L (methylenetetrahydrofolate reductase (NAD(P)H) L homeolog): implicated via orthology, IEA based on MTHFR (Hsa)
- mthfr.S (methylenetetrahydrofolate reductase (NAD(P)H) S homeolog): implicated via orthology, IEA based on MTHFR (Hsa)
- mtrr.L (5-methyltetrahydrofolate-homocysteine methyltransferase reductase L homeolog): implicated via orthology, IEA based on MTRR (Hsa)
- thap11.L (THAP domain containing 11 L homeolog): implicated via orthology, IEA based on THAP11 (Hsa)
- thap11.S (THAP domain containing 11 S homeolog): implicated via orthology, IEA based on THAP11 (Hsa)

Further genes annotated to more specific terms (7):
hcfc1.L, hcfc1.S, lmbrd1.L, mmachc.L, mtr.L, prdx1.L, prdx1.S

Identifier: DOID:9263
Synonyms: CBS Deficiencies; CBS Deficiency; CBS-RELATED CONDITION; CLASSIC HOMOCYSTINURIA; Cystathionine Beta Synthase Deficiency; Cystathionine beta Synthase Deficiency Disease
Parent terms: is a connective tissue disease; is a Metabolic Brain Diseases, Inborn; is a amino acid metabolic disorder; is a hyperhomocysteinemia
Child terms with annotated genes: Methylmalonic Aciduria and Homocystinuria (9); Homocystinuria-Megaloblastic Anemia (1)
